ZNF655 (zinc finger protein 655)
Homo sapiens, ChEA3 tissue library, other lower GI

Content: genes co-expressed with the factor in samples of this tissue

Co-expressed genes (300):
SNX14, MARCHF7, ZBTB1, YTHDC2, MBTD1, C2CD5, MYSM1, DDX3X, FHIP2A, FBXL3, DMTF1, FBXO11, FBXO3, SF3B1, BNIP2, PDCD6IP, BTBD1, SLC35A5, TENT2, PAN3, NUFIP2, WDR26, USPL1, UBA6, ZDHHC17,
UBA5, RCOR3, MAP3K2, RASA1, MFN1, ZNF33A, ZNF700, NPEPPS, RABGGTB, TMEM168, UBE2D3, SACM1L, ZC3H11A, CLK4, GPCPD1, PPP4R3B, ZNF12, RNF139, SPAG9, CD46, PTAR1, LEMD3, DDX17, SMAD4, LTN1,
RANBP6, FAR1, TBC1D15, GABPA, PCMTD2, PCMTD1, CHUK, BIRC2, STXBP3, VPS54, OGA, CCNJ, TNKS2, PRPF39, PUM2, TASOR, CAPN7, CREBZF, ZNF24, OGT, KLHL9, IREB2, DHX15, PRKAR1A, PHF10,
FMR1, ATAD1, FBXW2, CNOT6, ZBTB33, SIRT1, CGGBP1, PPM1A, TRAPPC13, RASA2, ZBTB11, TBCEL, SLC25A46, INTS6L, SOS1, ZFAND5, ZC3H7A, RBAK, G3BP1, BMI1, CEP120, PRKAA1, NUP58, MAP3K7, FAM8A1,
UBA3, ZNF207, COG3, BRAF, DDHD2, POLI, MINDY3, PPP3CB, CH17-258A22.4, MAPK8, ZBTB26, RNF138, GNPDA2, PJA2, SMARCAD1, SLC25A36, AGPS, RB1, DCUN1D1, AP1G1, ADAM10, DIS3, AGL, TIGD7, ITCH,
UHMK1, ZBTB44, TMX3, RC3H2, TTC14, YOD1, CMTR2, PCF11, TIA1, CHIC1, WWP1, ZNF654, PAXBP1, CPSF6, PPP4R3A, MAP4K3, GOLGA8N, GPBP1, PURB, ZNF248, DDX6, ZNF75D, BCLAF1, TAS2R20, CEPT1,
POLR2B, MTX3, TRAPPC6B, ATF2, RBM26, SMC6, SCFD1, DNAJB14, TBK1, LYSMD3, ZFP62, SFPQ, MIS12, RBM27, ZMYND11, PAFAH1B1, LRRC40, CDC50A, SCYL2, YWHAZ, AGO4, HP1BP3, UBE4A, DPP8, HAUS6,
KANSL1L, LARP4, PTBP3, NHLRC2, IBTK, HS2ST1, TMED8, SS18, ZNF25, ORMDL1, RNF146, RCHY1, AKAP11, LIG4, HNRNPU, PLEKHA8, IGIP, N4BP2L2, NFYA, PRKD3, WASHC4, TOP2B, TRAPPC8, SP3, ZNF770,
MON2, PRDM10, ZBTB41, ABHD13, KCTD9, STAG2, MANEA, ZNF41, CASD1, BRWD3, UBE3A, ETNK1, FBXO30, ZNF107, RBL2, USP33, XPO1, CCNC, CNOT8, HBP1, RMP64, YES1, WSB1, IPO7, HCFC2,
SLC19A2, RPRD1A, CHD1, NUP54, EPS15, ZNF780B, CEP95, ZMYM2, TPP2, SNX13, SRSF10, MFAP3, MSL2, RBM18, MARCHF5, ZNF441, TMEM106B, CBR4, KLHL12, ZHX1, TWF1, PPP1CB, ELMOD2, RPE, LATS1,
DCUN1D4, FAN1, ARPP19, ZFP28, ETV3, FAM76B, USO1, PTPN11, SLC35A1, INTS2, IPO8, RGPD6, NRAS, TMEM181, SLC30A9, XPO4, MICU2, PAIP1, FAM13B, PPP4R1L, STRN, CPNE3, ZNF17, SLC25A40, ARHGAP12,
SYNCRIP, PAPOLA, DDX5, SMARCA5, DCAF17, LONRF1, THOC1, MED13, VPS36, WDR48, CLDN12, IQCB1, MARCHF6, ZNF181, EXOC8, SOCS4, RCBTB2, CBFB, SENP6, LNPEP, MED23, MOB1B, PPP3R1, EPM2AIP1, LAMTOR3
